Organism: Homo sapiens
Source: Orphanet rare diseases and associated genes

Associated genes (2):
- MAMLD1 (mastermind like domain containing 1): disease-causing germline mutation(s), PMID:17086185
- AR (androgen receptor): candidate gene tested, (not yet assessed) PMID:24722170

Disease: Non-syndromic posterior hypospadias
A rare, non-syndromic, congenital, urogenital tract malformation affecting males and characterized by penoscrotal, scrotal or perineal displacement of the urethral meatus, and commonly associated with curvation of the penis. The scrotum might appear bifid in severe cases, and the boy can also have a micropenis.
Identifier: ORPHA:95706
Parent terms: is a Non-syndromic urogenital tract malformation of male; is a Genetic urogenital tract malformation
